Organism: Bos taurus
Source: Gene Ontology annotations
Aspect: biological process
Evidence codes: IBA biological aspect of ancestor; IEA electronic annotation; ISS sequence or structural similarity

Genes annotated directly (3):
- UBE2W (ubiquitin conjugating enzyme E2 W): involved in, IEA; ISS
- UBE3D (ubiquitin protein ligase E3D): involved in, IBA
- RNF10 (ring finger protein 10): involved in, IEA; ISS

Genes annotated directly: involved in, IEA (18):
TRIM56, MGRN1, OBI1, RBX1, KBTBD8, FANCL, KLHL22, UBE2O, RAD18, MSL2, A0A3Q1M257, CUL3, RNF152, DTL, TRIM41, TOPORS, RNF220, MARCHF7

Genes annotated directly: involved in, ISS (4):
KLHL12, RNF126, TRIM21, UBE2T

GO term: protein monoubiquitination
Addition of a single ubiquitin group to a protein.
Identifier: GO:0006513
Synonyms: protein monoubiquitinylation; protein monoubiquitylation
Parent terms: is a protein ubiquitination
